Organism: Homo sapiens
Source: Harmonizome dataset GeneRIF Biological Term Annotations
Set type: biological term
Association: gene-biological term associations from literature-supported statements describing functions of genes
Measurement: association by literature curation

Genes (25):
CREBBP NFKB1 NFKBIA OAS3 RNASEL SND1 OAS1 STAT3 BTRC TNFSF12 PARP14 IL4 MET FBXW7 PKD1 TBK1 TNFRSF1B STAT1 STAT6 STIM1 IKBKG IKBKB NFKB2 CHUK RELB

Gene list: p100
